# Severe platyspondyly

Organism: Homo sapiens
Source: Human Phenotype Ontology gene annotations

Genes with this phenotype in their diseases (8):
- FGFR3 (fibroblast growth factor receptor 3): thanatophoric dysplasia type 1 (OMIM:187600); achondroplasia (OMIM:100800, 1/1)
- PCYT1A (phosphate cytidylyltransferase 1A, choline): spondylometaphyseal dysplasia-cone-rod dystrophy syndrome (OMIM:608940)
- LRP5 (LDL receptor related protein 5): osteoporosis-pseudoglioma syndrome (OMIM:259770, 1/5)
- PAM16 (presequence translocase associated motor 16): autosomal recessive spondylometaphyseal dysplasia, Megarbane type (OMIM:613320, 4/4)
- EXTL3 (exostosin like glycosyltransferase 3): Skeletal dysplasia-T-cell immunodeficiency-developmental delay syndrome (ORPHA:508533, very frequent)
- PHLDB1 (pleckstrin homology like domain family B member 1): osteogenesis imperfecta, type 23 (OMIM:620639, 4/4)
- COL2A1 (collagen type II alpha 1 chain): Torrance type platyspondylic dysplasia (OMIM:151210)
- INPPL1 (inositol polyphosphate phosphatase like 1): opsismodysplasia (OMIM:258480, 3/3)

Identifier: HP:0004565
Synonyms: platyspondyly, extreme
Parent terms: is a Platyspondyly
Child terms with annotated genes: Wafer-thin platyspondyly (1)
